Set: Glutamate Neurotransmitter Release Cycle
Species: Homo sapiens
Database: Harmonizome dataset Reactome Pathways 2014
Link: http://www.reactome.org/PathwayBrowser/#/R-HSA-210500
Set type: pathway

Genes (21):
TSPOAP1, SLC17A7, STX1A, CPLX1, GLS, SLC38A2, RIMS1, SNAP25, SLC1A1, PPFIA4, PPFIA2, RAB3A, UNC13B, SYT1, PPFIA3, STXBP1, SLC1A6, GLS2, SLC1A7, PPFIA1, VAMP2
